Organism: Danio rerio
Source: Gene Ontology annotations
Aspect: biological process
Evidence codes: IBA biological aspect of ancestor; IEA electronic annotation; ISS sequence or structural similarity

Genes annotated directly (2):
- drd2l (dopamine receptor D2 like): acts upstream of or within, ISS PMID:15188433
- drd5a (dopamine receptor D5a): involved in, IEA

Genes annotated directly: involved in, IBA (5):
drd5b drd7 gnb5a gnb5b rgs9a

Further genes annotated to more specific terms (8):
- drd1a (dopamine receptor D1a)
- drd3 (dopamine receptor D3)
- drd4-rs (dopamine receptor D4 related sequence)
- drd4a (dopamine receptor D4a)
- gna14a (G protein subunit alpha 14a)
- gna15.2 (G protein subunit alpha 15, tandem duplicate 2)
- gna15.4 (G protein subunit alpha 15, tandem duplicate 4)
- gnas (GNAS complex locus)

GO term: G protein-coupled dopamine receptor signaling pathway
A G protein-coupled receptor signaling pathway initiated by a dopamine binding to its receptor on the surface of a target cell, and ending with the regulation of a downstream cellular process.
Identifier: GO:0007212
Parent terms: is a G protein-coupled receptor signaling pathway; part of cellular response to dopamine
Child terms with annotated genes: adenylate cyclase-activating dopamine receptor signaling pathway (2); adenylate cyclase-inhibiting dopamine receptor signaling pathway (4); phospholipase C-activating dopamine receptor signaling pathway (3)
